# immunodeficiency 46

Organism: Homo sapiens
Source: Rat Genome Database disease ontology annotations
Evidence codes: IAGP association of genotype and phenotype

A combined T cell and B cell immunodeficiency characterized by hypo- or agammaglobulinemia, normal lymphocyte counts, intermittent neutropenia, intermittent thrombocytopenia, decreased numbers of memory B cells, impaired immunoglobulin class-switching, and decreased proliferative responses of T cells that has material basis in homozygous or compound heterozygous mutation in the TFRC gene on chromosome 3q29.

Genes annotated directly (1):
- TFRC (transferrin receptor): IAGP from OMIM; IAGP from ClinVar PMID:17576681; IAGP from ClinVar PMID:25741868; 2 more

Identifier: DOID:0111948
Synonyms: CID due to TFRC deficiency; combined immunodeficiency due to TFRC deficiency; IMD46; TFRC-related combined immunodeficiency; TFRC-RELATED CONDITION
Parent terms: is a autosomal recessive disease; is a combined T cell and B cell immunodeficiency
